growth plate cartilage chondrocyte growth
Sus scrofa, Gene Ontology annotations

The growth of a growth plate cartilage chondrocyte, where growth contributes to the progression of the chondrocyte over time from one condition to another.

Identifier: GO:0003430
Synonyms: growth plate cartilage chondrocyte hypertrophy
Parent terms: is a chondrocyte hypertrophy; is a developmental growth involved in morphogenesis; part of growth plate cartilage chondrocyte development
Aspect: biological process
Evidence codes: IEA electronic annotation; ISS sequence or structural similarity

Genes annotated directly (2):
- RARG (retinoic acid receptor gamma): involved in, IEA
- SOX9 (SRY-box transcription factor 9): involved in, IEA; ISS
